# PGM5P4-AS1

Organism: Homo sapiens
Source: Enrichr library lncHUB lncRNA Co-Expression
Set type: genes whose expression correlates most with the named gene across public RNA-seq samples
Resource: https://amp.pharm.mssm.edu/lnchub/

Genes (100):
- ACTA2 (actin alpha 2, smooth muscle)
- ACTG2 (actin gamma 2, smooth muscle)
- ADGRA2 (adhesion G protein-coupled receptor A2)
- ADRB3 (adrenoceptor beta 3)
- ANGPTL1 (angiopoietin like 1)
- ANTXR2 (ANTXR cell adhesion molecule 2)
- AOC3 (amine oxidase copper containing 3)
- ARHGAP10 (Rho GTPase activating protein 10)
- ASB2 (ankyrin repeat and SOCS box containing 2)
- BAG2 (BAG cochaperone 2)
- C11orf96 (chromosome 11 open reading frame 96)
- C1QTNF7 (C1q and TNF related 7)
- CACNA1C (calcium voltage-gated channel subunit alpha1 C)
- CALD1 (caldesmon 1)
- CASQ2 (calsequestrin 2)
- CBX7 (chromobox 7)
- CDC42EP3 (CDC42 effector protein 3)
- CFL2 (cofilin 2)
- CNN1 (calponin 1)
- CPED1 (cadherin like and PC-esterase domain containing 1)
- CSRP1 (cysteine and glycine rich protein 1)
- DACT3 (dishevelled binding antagonist of beta catenin 3)
- DES (desmin)
- DIXDC1 (DIX domain containing 1)
- DMPK (DM1 protein kinase)
- DSTN (destrin, actin depolymerizing factor)
- FBXL22 (F-box and leucine rich repeat protein 22)
- FERMT2 (FERM domain containing kindlin 2)
- FILIP1L (filamin A interacting protein 1 like)
- FLNA (filamin A)
- FLNC (filamin C)
- GTF2A1L (general transcription factor IIA subunit 1 like)
- HSPB6 (heat shock protein family B (small) member 6)
- ILK (integrin linked kinase)
- INPP5A (inositol polyphosphate-5-phosphatase A)
- IRAG1 (inositol 1,4,5-triphosphate receptor associated 1)
- ITGA8 (integrin subunit alpha 8)
- ITGB1BP2 (integrin subunit beta 1 binding protein 2)
- JPH2 (junctophilin 2)
- KANK2 (KN motif and ankyrin repeat domains 2)
- KCNMA1 (potassium calcium-activated channel subfamily M alpha 1)
- KCNMB1 (potassium calcium-activated channel subfamily M regulatory beta subunit 1)
- LIMS2 (LIM zinc finger domain containing 2)
- LMOD1 (leiomodin 1)
- LSM11 (LSM11, U7 small nuclear RNA associated)
- MAP3K20 (mitogen-activated protein kinase kinase kinase 20)
- MRGPRF (MAS related GPR family member F)
- MSRB3 (methionine sulfoxide reductase B3)
- MYH11 (myosin heavy chain 11)
- MYL9 (myosin light chain 9)
- MYLK (myosin light chain kinase)
- MYOCD (myocardin)
- NDE1 (nudE neurodevelopment protein 1)
- NEXN (nexilin F-actin binding protein)
- NIBAN1 (niban apoptosis regulator 1)
- OSR2 (odd-skipped related transciption factor 2)
- PALLD (palladin, cytoskeletal associated protein)
- PCP4 (Purkinje cell protein 4)
- PCSK7 (proprotein convertase subtilisin/kexin type 7)
- PDLIM3 (PDZ and LIM domain 3)
- PDLIM7 (PDZ and LIM domain 7)
- PDZRN3 (PDZ domain containing ring finger 3)
- PGM5 (phosphoglucomutase 5)
- PKIG (cAMP-dependent protein kinase inhibitor gamma)
- PLN (phospholamban)
- POPDC2 (popeye domain cAMP effector 2)
- PPP1R12A (protein phosphatase 1 regulatory subunit 12A)
- PPP1R12B (protein phosphatase 1 regulatory subunit 12B)
- PPP1R14A (protein phosphatase 1 regulatory inhibitor subunit 14A)
- PRDM6 (PR/SET domain 6)
- PRELP (proline and arginine rich end leucine rich repeat protein)
- RAB23 (RAB23, member RAS oncogene family)
- RAB9B (RAB9B, member RAS oncogene family)
- RAP1A (RAP1A, member of RAS oncogene family)
- RASL12 (RAS like family 12)
- RBFOX3 (RNA binding fox-1 homolog 3)
- RBPMS2 (RNA binding protein, mRNA processing factor 2)
- SELENOM (selenoprotein M)
- SGCA (sarcoglycan alpha)
- SLMAP (sarcolemma associated protein)
- SMIM10 (small integral membrane protein 10)
- SMTN (smoothelin)
- SORBS1 (sorbin and SH3 domain containing 1)
- SPEG (striated muscle enriched protein kinase)
- SPOP (speckle type BTB/POZ protein)
- STON1 (stonin 1)
- SVIL (supervillin)
- SYNM (synemin)
- SYNPO2 (synaptopodin 2)
- TAF10 (TATA-box binding protein associated factor 10)
- TAGLN (transgelin)
- TCF23 (transcription factor 23)
- TGFB1I1 (transforming growth factor beta 1 induced transcript 1)
- TMEM200B (transmembrane protein 200B)
- TNS1 (tensin 1)
- TPM1 (tropomyosin 1)
- TPM2 (tropomyosin 2)
- TRPC4 (transient receptor potential cation channel subfamily C member 4)
- TSHB (thyroid stimulating hormone subunit beta)
- TSPAN2 (tetraspanin 2)
